Organism: Homo sapiens
Source: Harmonizome dataset GO Biological Process Annotations 2015
Set type: biological process

Genes (60):
A3GALT2, A4GALT, ALDH5A1, ARSA, ARSB, ARSD, ARSF, ARSG, ARSH, ARSI, ARSJ, ARSK, ARSL, ASAH1, ASAH2, B4GALNT1, BAX, CERK, CLN3, CLN6, CREM, CTSA, ENPP7, GAL3ST1, GALC,
GBA1, GBA2, GBA3, GLA, GLB1, GM2A, HEXA, HEXB, ITGB8, KIT, LARGE1, NAGA, NEU1, NEU2, NEU3, NEU4, PSAP, SMPD1, SMPD2, SMPD3, SMPD4, ST3GAL5, ST6GALNAC3, ST6GALNAC5, ST6GALNAC6,
ST8SIA1, ST8SIA2, ST8SIA3, ST8SIA4, ST8SIA5, ST8SIA6, STS, SUMF1, UGCG, UGT8

Gene set: glycosphingolipid metabolic process
The chemical reactions and pathways involving glycosphingolipids, any compound with residues of sphingoid and at least one monosaccharide. (Gene Ontology, GO_0006687)
Link: http://amigo.geneontology.org/amigo/term/GO:0006687
